# MAX H1HESC HG19

Organism: Homo sapiens
Source: ChEA3, ENCODE ChIP-seq library
Content: genes bound by the factor in one ENCODE ChIP-seq experiment

Putative targets (2859):
FAM114A2, EMG1, ZNF367, SRPK1, SGO1, SGSM3, COG2, HADHB, WDR17, LINC02389, RDH11, SRSF6, MNS1, MIR181A2HG, HELB, SMS, SOX4, ARFGAP3, NUP107, ZNF300, STARD4, MPZL3, TRMT5, SLC25A39, NAA80,
TNFAIP1, N4BP2, RACGAP1, TEX22, YIPF5, CSNK1G1, SLC25A5-AS1, H3C4, PATJ, MRPS30, STEAP1B, ATF6, MOSPD3, CHAMP1, H3C11, PPIH, ESCO1, POP5, SNX8, MYL12A, HELQ, JPX, ARL13B, METTL5, CDC42SE2,
TIMP4, MBOAT1, MIR1908, SAMD15, RFX3, CHMP1B, ZNF696, CHPF, OXR1, TARBP1, DXO, ACAA2, DLGAP1-AS1, RAB19, SNRPN, UPF3A, ZFPL1, TSPYL4, ENTPD5, MRPS28, HIBADH, SCPEP1, ELOVL5, CEP152, SLC31A2,
VAMP4, MLX, PCDH9, GPR143, USP39, COPG1, HEATR6, NEK11, PRELID3A, ZNF776, SLC48A1, RHBDD1, MRPL45, METTL18, MTFR2, RBM33, PPFIA2, NPLOC4, UQCRB, APRT, WDR33, GTF2H3, NPHP4, RSL24D1, SPHK2,
TMEM107, MIR3655, BTG3, MAP2K4, YEATS2, RAP2B, RGS16, DDX50, PRPSAP2, LPAR4, CLK2, KRT19, SEC31A, PDE4A, UBXN1, KANSL3, MACROH2A1, RETREG3, ALKBH4, SWI5, YKT6, HYDIN, MTERF2, DCP1A, SRFBP1,
MTCH1, FBXW2, CKMT2, STK32B, ENTR1, UBE2L6, CTCFL, STX10, LENG1, GPATCH4, LAS1L, TTC32, LHFPL3, RPF2, RUNDC1, CALB2, CTR9, TMEM123, CASP8, BAZ2B, LETM1, NDC80, CCDC150, GRHPR, ERICH1,
NAA15, TIMM10B, MRPL43, SMARCD1, HSP90AB1, ATN1, STAT1, FLACC1, JADE1, PSMA6, TOMM6, PUF60, HNRNPUL1, FAM110A, SCAND3, NAT16, PDZRN3, TOX4, MTOR, SRP19, FTX, TET1, FAHD2A, MAPK14, HTR1E,
KATNAL2, PAFAH1B2, ZNF800, CHMP3, CDC26, PIGF, DPY19L2P2, TPP1, DDX18, NOC4L, SEMA6A, ARX, ERLIN2, KIAA1586, METTL23, TMEM59, CRY1, URB1, SAYSD1, PHF20, ZNF669, ABHD13, WDR31, SRRD, DYNC2I1,
SLC37A4, PTBP1, PIP4K2C, PTGR1, ZNF559-ZNF177, ZNF646, IL5RA, PHF14, CHCHD4, DNAJC6, FASTKD3, SNHG20, TXNL1, NAT9, NCBP1, ERLEC1, RPL22L1, MED4, ARRB2, SNU13, CHURC1-FNTB, RAF1, RILPL2, FANCG, NELFA,
MMP10, PPCDC, YAF2, RRM1, TRMT1, ZBTB17, PRDX4, OSBPL3, ARL5A, TPD52L2, ABCC5, SLC52A2, ZNF253, IK, NAP1L5, ANO8, YME1L1, ALG11, SRSF3, RSRC2, QARS, FAM162A, OCIAD1, NHP2, ATP6V1C1,
SH3GL1, SNRNP70, CCDC34, RPL38, GSTZ1, BIRC3, HSF2, H2BC14, GRM7, MAP2K6, LSM10, SNX24, RBAK, ROR1, NUP62, ARL3, ZNF334, NDUFA10, SIRT4, ETF1, SIKE1, ATL3, CLGN, MRPS31, MIR1204,
VGLL2, CCT3, H2AC25, MCM4, SLC30A5, GTF2F2, GPRASP3, CYB561, MRPL21, JMJD6, RNASET2, OSBPL7, COQ4, MARCHF6, MMACHC, PPIL4, KIF23, XXYLT1, ATP6V0D1, PLEKHA8, CACYBP, DHX15, ZNF649, RPL23AP7, ZCCHC18,
FIG4, GRSF1, TNS3, ZNF620, DHX35, EPHB1, POLL, TRUB2, SKP2, WIPI2, DRC7, TMEM41B, RAB39A, AARS2, AMPD2, SPRYD4, DNMT1, PHACTR4, PSMD7, ERCC5, ALDH1L2, DCP2, SLC26A2, CHTOP, RIPK4,
SNHG9, KHDC4, CUL4A, CAPN10, EIF1AD, DIDO1, EXPH5, PYGO1, ESRP2, COPZ1, ATP5ME, ZNF586, ZNF35, DNAI2, FUCA1, KIDINS220, STXBP4, AFG3L2, ZNF282, GLOD4, SPG11, TIMM17A, ARMC3, DLL4, TAF2,
RPL39L, SLC35B3, FARSB, IFT52, TES, ANAPC7, KAT5, H6PD, CDK12, THAP8, RPL37A, ZC3H6, BHLHE41, ZNF394, ZFYVE27, RFWD3, SSBP1, GANAB, MARS2, DCK, MTBP, CLUH, PSMB4, PPP1R15A, ZNF512,
LGALS3BP, ZNF628, GEMIN4, ZSCAN12, JMJD8, H2AC6, PRMT7, GPR37, FBXW8, MOB1B, VASP, ACOX3, GNS, EEFSEC, F2RL1, PCDH15, ADAM28, ADAMTSL3, OXSR1, ACADM, GABPB2, ANKRD44, TEX11, HIGD2B, CHURC1,
CFAP184, DNM1L, RPL36A-HNRNPH2, TAB1, CDV3, PRKAB1, MED18, SYNE2, MAPKAPK3, DRG2, PUS7, ZFAT, USP11, ATP5MF, RIF1, TXNDC9, VTI1B, TTC28-AS1, ENTREP1, SMYD4, MCM8, TCEAL7, POLR1C, LRRC58, TTPAL,
CCDC28A, DDHD1, PUM3, SMARCD2, RMI2, LMAN2L, CENPF, JUN, KIF18A, THSD1P1, VPS8, MMAB, PCLAF, RPN1, ZNF594, MTHFSD, OS9, SMYD5, ZNF418, GLDC, SRRM1, FBXW5, GGCT, PSPC1, ZBTB14,
ALKBH2, MMUT, HAX1, GGT7, UBAP2L, LEMD2, ELMOD2, NTRK2, ABLIM3, CD55, LAMA2, INPP4A, R3HCC1, COX5A, ANAPC13, NLE1, ZSCAN23, ENOSF1, PRRC1, SNRPB2, MIR4661, FANCI, PSMD12, ACAA1, GLRA1,
GFPT1, PSMD6, EPC1, XRRA1, EFL1, SRSF10, GTF2H1, IPO8, TMEM213, MIPEP, NHSL1, CDC6, NUDT9, MIR935, DR1, HEATR5A, CATSPER4, LAMP1, PTDSS1, GRWD1, IRF2BPL, GSR, KCNN3, ZNF568, ZNF711,
TIPARP-AS1, MAN1A1, ARHGEF19, XRCC1, TMX1, TPH2, NSUN6, ENPP5, SAXO4, MAFF, VGF, PRRX2, ZNF527, UBXN4, TMX3, COL2A1, DBNL, MYB, SLC9A2, FASTKD4, PFKFB2, HAUS8, MAP3K15, IL17RB, GXYLT1,
ARL6IP1, HIF1AN, TOP3A, CCNDBP1, MEI1, LRRIQ1, ZC3H18, TBX4, TMEM18, UBE2Z, EIF3I, PLEKHB1, DNM3, TMEM120A, RNGTT, DMAC2, CLCC1, HPS4, NUDT15, DDX24, AMPD3, MRPS15, EPN3, ATG4C, MRPS11,
EIF3D, DCP1B, PCP4L1, ATP5MC3, NARF, SLC4A10, YTHDF1, PTPN4, MRM1, HOXA7, B3GNT4, HOXB7, MRPS7, MAB21L2, SF3A1, ACSL3, QPCTL, SNX18, SWAP70, RCC2, HNRNPA1L2, IL11RA, MTIF3, DPH3, SLC39A9,
NOP56, CDC123, EXOSC9, METTL16, PSMC3IP, DPP7, TBCCD1, C1D, ANK2, GAD2, YTHDF3, MYCBPAP, MIR21, SIK2, PDCL, RPS7, MTHFD1, MRM2, FOXJ1, NRCAM, ZNF746, CWC25, GLYCTK, RNF168, ZBTB18,
RBM28, PSMA3, ZNF829, KRABD4, PDP2, RARRES1, MECR, STARD13, NUSAP1, SART3, STXBP3, RECQL, CCDC86, ITGA11, TNFRSF8, EIPR1, PRR14L, INTS6, CFAP100, ZNF770, CHCHD5, COMMD8, USP30, LPCAT3, TTC23L,
PPOX, RNASEH2A, LTN1, MYNN, UBXN10, GPD1L, TUBG2, SLC35E3, TK1, PRELID2, TSPYL1, ZNF205, ZFAND4, LRRTM3, IDH3B, PSMD13, CEP78, C1QBP, BNIP1, PLEKHM3, MCM5, PAPOLA, NAALAD2, RPL7, MCMBP,
FBXO22, ZSWIM2, POT1, NOA1, ZNF280A, RPL18A, DEPDC1, SRSF7, KCTD18, ALDH1B1, ERAL1, NSG2, ZC2HC1C, MDC1, UGGT2, PTTG1, ATG4B, AK9, CDCA5, ZNF148, NUP188, FDPS, SMAD4, MED21, AP1M2,
TFDP2, PCP4, SC5D, LRCH1, LCA5, PURG, DNAJC28, CCPG1, ASNSD1, ZNF213, COX11, SSNA1, TMEM208, PVT1, PARS2, DONSON, NPHP1, UBXN7, VMP1, SORD, MRPL36, DNTTIP1, SCAF11, TOMM40L, MAP4,
ARL5B, SLC25A16, MIEF1, B4GALT1, MOGAT1, INTS12, PCDH18, AAMP, DYDC1, CMC1, RPL21P28, ADIPOR2, RPS29, NDUFS3, PPP1CC, ZC3H7B, NAGA, TFCP2L1, TRMT2A, KLHL12, HOXC9, RTL8A, NECAB1, PKNOX2, VIRMA,
ZMYM1, AMD1, INTS5, EIF2B1, TCL1A, DOCK7, MIR124-1, MADD, DCTN1, SLC22A3, CLDN3, QTRT1, BBS10, ANKRD12, SPHKAP, TRIM14, DNMT3A, NDST3, CENPQ, SMC2, LMBRD1, EIF2B4, SLC25A43, MED6, CRBN,
ARMCX2, PELP1, ATP5MF-PTCD1, FOXRED2, NUCLEOLIN, ATP6V1H, CHCHD1, CAPN13, TMED9, KCNK5, MT2A, CRKL, RAB29, TRIM9, SDHAF2, TUB, ANAPC2, BLZF1, NEK3, SWT1, BIRC6, MED9, AASDHPPT, CIPC, SLC60A2,
SACK1D, POP1, ADAM10, GASK1A, MTHFR, ZBTB40, MYLK-AS1, ZBTB45, ZNF37BP, CFAP263, PICK1, WDR81, ZDHHC16, KDM1A, CBX2, TOMM70, SIRT6, NFRKB, COX18, NAE1, BCRP2, GLP1R, TAC1, CSNK2A1, CRTAC1,
ZC3H15, SRRM4, SUPT5H, PTER, CTC1, TTLL10, ZNHIT6, ZNF483, PSPH, AGPAT4, BAP1, HSCB, CDCA7L, PRKY, ZNF585B, MET, TDRD5, CCP110, LTA4H, LRIG3, B9D1, SVIP, SIK1, PRPF3, RCSD1,
PEX12, CDK6, RABL2A, DYRK3, FAM120B, MIR4505, RAB33A, FNIP1, RUBCNL, SLC35G1, ZMYND12, METTL4, FER1L5, EPCAM, RAB3C, TBC1D19, FAAH, NEURL2, HEATR1, ACOT9, ACTR10, SGO2, ULK2, ASTE1, NAA38,
STK17B, ARPC1B, EPM2AIP1, CSRNP3, CIBAR1, PAN2, LXN, BORCS5, ZNF474, DEF8, BRIP1, SREBF2, ALG10, SCG3, PPA1, WDR76, PRDM16, KPNA2, ATF7, SLC25A29, SLC68A1, MON1B, FBXL20, MIR1292, TSC1,
PHOSPHO2, FABP5P3, TMEM175, CLDN12, GRN, MYC, PGBD2, THBD, PSMA8, NCKIPSD, SKP1, CEP44, FANCL, IDH2, OAZ1, TP53, ZNF689, GTF2B, CKS1B, CAPN1, TSGA10IP, VPS53, MMP15, FBXL2, DARS2,
UBB, AP3S1, COMMD4, HARS2, ZNF490, RNF216P1, MCOLN2, ZBBX, P4HA3, ABHD8, ARFGEF2, ZNF266, HAUS4, RADIL, GOT2, MAT2B, TBC1D13, ESPL1, RMND1, HSP90AA1, FSBP, RIOK1, HMG20A, FITM2, GLYR1,
HPS3, TMEM41A, SORBS1, PRPS1, CLPX, GPR37L1, LIMK2, MPDU1, BCAR3, JMJD4, LYAR, SNAPC5, MIEF2, H2BC9, AFG3L1P, GORAB, UBE3D, ITGB8, SLC29A1, FHIP1B, IFT122, PCYOX1L, DOLK, SLC75A1, SBDSP1,
C1QL2, LDHAL6A, SPATA7, TMCO1, ADGRV1, NR3C2, AMPH, DHTKD1, ATP5F1A, SYNRG, PHB2, LRRC49, VAMP1, TNFRSF21, NECAP1, FAM162B, STOM, ZNF778, EBPL, LONP2, ZNF740, SNTB2, MED8, ZNF397, ODF2L,
TDP2, IRS2, INTS6L, SDHAF1, MCRS1, HNRNPUL2-BSCL2, FBXO38, NUBP1, PMS2P3, IPO11, KLK13, ICA1, MAD2L1, ESF1, ZNF573, RSPH14, MOK, PFAS, MSH2, SGSM1, TUBB4A, LRRIQ3, CCDC61, UBE4A, MRC2,
DUS1L, RWDD3, ZNF548, TCEA1, MAGOH, AP1AR, NAA20, ZNF571, RCHY1, FNDC3B, CIT, UTP6, PAXBP1-AS1, ZNF462, TASOR, TRMT61A, CALB1, BCL9, TPT1, POLR2F, ZNF280C, ABCB9, RRN3, LUC7L, AGPS,
DHDH, PPP1CB, DPYSL3, PUS3, SLC39A11, LYRM4, RPS20, FBXO21, SAXO2, PEX11A, MRPS16, TMSB15B, CTSC, TAF6L, TOP3B, WASHC2C, USP3, POFUT4, RPS26, DNAH14, NEK9, PRMT9, C1GALT1, RAI14, DPY30,
PLAAT1, MRPL9, OTX1, SLC66A1, FDX1, TOMM22, TCEANC, BIRC5, VAC14, WWOX, HSPA1L, ANO3, ANKS3, CCDC152, DHRS1, VAV2, TMPRSS12, PKP1, SETD4, RANBP3, NME7, RBM17, ZNF766, HOXB4, CEBPZ,
RPS19, TM9SF2, HCFC1R1, BCCIP, HMOX2, SVOP, RPS15, ARMCX6, ARL11, RPTOR, AIMP2, EDEM2, RNF150, TIMM10, EXOSC3, KCTD14, TRAPPC9, BFAR, VWA5B1, PPP1R15B, NBEAL2, SLC38A6, DPEP3, APPBP2, ZNF576,
PPP3CC, RAET1K, FYCO1, ARHGAP6, FNBP4, ETV3, ANKRD16, ALKBH5, RPS16, TAPT1-AS1, ZFYVE1, BCLAF1, ZNF121, DOCK8, RPS25, PSMD1, KAT2A, DNAJB5, TRMT2B, SPATA17, EIF3H, ADAMTS12, MAN1A2, H2AX, KIF11,
TMEM52, MIF, PPP1R8, SGIP1, ANKRD31, DIMT1, EML4, SLC7A5, UBE2E3, NFYC, VDR, COG8, DNAL1, DCAF10, TESMIN, ZIC5, DPYD, COL1A2, CTAGE7P, ZNF451, SCAI, ARRDC4, GOLPH3L, B4GALNT4, EMC3,
GIT2, ENPP2, DQX1, TXNDC12, NUDCD3, HARS1, FBXO32, XRN1, ZFAND1, FLAD1, SLC38A1, WFDC3, ZNF324, TMEM14C, MAU2, RAPGEF6, PRPF6, CDH15, CPLANE2, SLTM, RBBP9, MIX23, LINC00473, PCDHA12, TMEM39B,
MAP9, TFIP11, SNIP1, UTP23, MTMR2, ATP10D, FH, HAUS5, USP45, SLC3A2, CIB2, ENTPD6, NUDT10, ZBTB21, MANBAL, EXO1, RHOH, BEND3, KARS1, MINDY2, PUM1, MFAP1, MCM3AP-AS1, ERGIC3, DDX23,
PPARGC1B, ZFP64, RPS27, NUP85, CROT, TMEM45B, PDIA3, PGD, RAD1, MRPL58, ANKRD45, PMPCA, PEPD, PARL, EIF2AK2, B3GNT2, OCIAD2, SCARB2, PPP6R2, MIGA1, BDH2, MRPL32, EIF4G1, QTMAN, DNAH12,
TFG, ZCCHC4, GALK2, GINS3, AP2A2, FKBP14, ATP5MC1, PAIP2B, NSL1, E4F1, PARVA, GALNT6, NOL11, TMEM232, TRAPPC12, MARCHF3, GSTCD, CAP2, DNAJC30, SPNS2, RAB3GAP2, MRPL39, LY75, ZNF805, UBE2D4,
TTC1, TUBA3D, RBM8A, RTN4RL1, CCDC180, OSTM1, SLC6A16, NOL6, TMEM216, NUCB2, POGLUT2, IFI30, DPP4, RPL35A, GCAT, HNRNPM, STIM2, THAP7-AS1, RPL36, GLE1, NSUN7, TEFM, MRPL15, MRPL20, WDR54,
MRPS21, POFUT3, KCTD21, FEV, KCTD7, ADAMTS6, INO80B, GEMIN5, UGT8, IFI27L1, TMEM139, FAM181B, MIR2277, UBE2D1, RLF, COPS2, GSTM1, AKAP6, SKAP1, SEC13, ARFGAP2, KIF2C, CENPO, TATDN3, MMS22L,
SPA17, ATP5PO, HORMAD2, ZPR1, AKAP12, ANKRD13C, MGST3, NSUN5, HNRNPR, NDUFA7, STX6, DDX60L, FHL1, CALM2, POPDC1, ALG14, RNF216, EXD2, DHODH, FGD4, CCDC6, CNPPD1, RPL22, PIGU, FTCDNL1,
NDUFA2, LSM5, CEP85, ARMCX1, PUS7L, LRRC70, DLD, ZFHX4, SLC12A2-DT, GDAP1L1, TM2D2, HPCAL4, OSGEP, UBE2A, EIF5, BAG4, DDX1, UCN, NUF2, NCOA5, CDK5RAP1, GON4L, NAGPA, MIS18BP1, LY75-CD302,
ZNF461, NHLRC2, DNAH6, BTD, ZC3H10, RUNDC3B, CA13, MLXIP, PAICS, MRPS27, RPS10, RELA, GMPPB, TEK, ASAH2B, PROM1, RAD51C, RAB33B, LRRC4C, NOM1, TMEM135, TACR1, NANP, ASPSCR1, PCDHGA11,
MOCS2, RPL36A, RNASEK, GPR83, PGBD1, RPL7A, NME1, TXNL4A, TMEM177, MCM2, MTARC2, ZNF554, ADH5, BCAS2, ZNF587, USO1, PRKRA, MYEF2, DDX20, PTPN2, BSG, NSMCE4A, FTO, HES3, TMEM150A,
PABIR1, CYB561D2, CIRSR, FRA10AC1, SCFD2, ZXDC, MIR718, DNAJC12, SELENOS, MT1H, ZNF354B, MRPS18C, ATP13A1, ZNF37A, ZBTB4, RETREG2, THUMPD3, API5, RSU1, LRRC59, IQCB1, KLC1, ETFA, DVL2, ZBTB10,
DDX10, BRIX1, LACTB2, TMEM101, SMAD6, INSYN2B, PSRC1, DCAF16, PTCD2, GUSB, SOD1, PNPLA5, NAPA, INO80B-WBP1, LMO4, POC1B, PARK7, ZNF682, WDR19, RAD54L, HARBI1, ACOX1, TTF1, RP9P, CFAP144,
SLC12A7, ACP2, SORT1, MATN4, SLFN13, CNTLN, LMCD1, HACD4, KATNA1, TSFM, ARV1, DHX40, CENPE, LDOC1, RAB11FIP1, NXPH2, DDX39A, STEAP3, ST3GAL6, FBXO36, FUT9, AURKB, CDS2, CPAP, OTUD3,
RBMX, COMMD9, LIG4, IMP4, RBM19, P2RY1, H4C8, NAT10, DCDC1, ZNF432, HM13, ANAPC16, INPP5B, MRPL24, SORL1, PDRG1, EIF2B3, STEAP4, ANXA6, CRLS1, EID3, PIK3C3, PIGG, VTRNA2-1, ATP6V1B2,
DUSP19, GRIA1, SF1, UFM1, ZNF763, TBCE, MTIF2, CBX1, UBE2B, HMBS, TGDS, PLAA, POMT2, PLA2G6, ZZZ3, TMEM184A, DSCC1, ALDH4A1, TRMT10C, RPS6KA5, PTGS2, PRR13, MKRN2, SPTSSA, ANKEF1,
NHLRC3, NTPCR, PLPP6, DNAJB9, LUC7L3, PTPDC1, SYNJ2BP-COX16, PMS2, SAP30BP, SYNPO2, MRPS14, FOXRED1, TAF5, APOOL, REXO4, PCDHB5, SMYD3, HS3ST3A1, DYNLT3, EFCAB11, EEF1AKMT2, ANG, ZNF605, DTWD1, NEK4,
ZBTB49, NR2C2AP, GPR180, LRRK2, SNHG11, CNTD1, STAT2, CFAP52, NOLC1, ATP1A1-AS1, XRCC5, OIP5, HDAC8, PNMA8B, DENND4A, SPIN4, IGFBP3, DDX59, BRMS1, ATP6V0E2, ZNF14, CFAP74, FAM204A, NDUFA1, DSTN,
TPST1, ADCYAP1, CDCA8, DEPDC1B, SEC14L1, RC3H2, AATF, DRC2, POP4, EEF2, FLVCR1-DT, BDP1, PCNA-AS1, DNASE2, TRIP4, WNK2, TBCEL, ZNF625-ZNF20, SNAPC1, YTHDF2, VPS37B, WASHC2EP, EXOC1, FOSL1, NIPSNAP3B,
HPS1, WNT11, DENR, USP46, C2CD4B, RFT1, PHC3, TMSB4X, DHX32, RPS6KC1, TXLNA, GRIK4, CREM, DZIP3, LZTFL1, DYNC2LI1, NOB1, CEP57, VCPIP1, POLR3C, GATD1, NEU1, SH3GL2, MRPS26, VRK1,
MRPL52, CALM1, CDKL2, ZNF575, CPLX3, CHM, RGL1, RABGGTA, ETHE1, UTP11, HEMK1, GRAMD1C, PANK2, ITGB3BP, NUDT1, DNAJC24, RNASE4, DICER1, PGAP2, HERPUD1, MIR3928, ZNF74, PFDN4, FOXN3, TCTA,
CD164, MFAP3, WFDC10A, TRA2B, MIR3178, RFC2, MCRIP2, ALS2, LYSMD1, GLB1, MAK16, TUBA1A, SMAD5, ABHD11, MARCHF8, MED28, MCFD2, UBE2K, GLIPR1L1, IGF2BP1, PI4KA, TRIM61, ATP5MG, TOR1A, PHF20L1,
WDSUB1, TRAFD1, PPM1J, WDFY1, GJC1, NECAP2, WDR5, PLA2G15, PBX4, SETDB1, METTL8, PDS5A, NDUFAF4, TMEM25, JOSD2, ATG13, RBM34, ZNF582, DUSP28, RCL1, PARP9, B4GALNT1, GPAM, SLC9A6, TSN,
HSPA9, RAD51AP1, PRPF4, AQR, SPAG6, SYP, DCTN4, TRIM24, RRAGB, CIB4, HOXD10, NSUN2, SYT6, TEKT1, GCA, CANX, TRAPPC2L, CNOT6, ZBTB20, FBXO40, EIF4A3, NDUFB10, BCAS4, TP53BP2, POLR2K,
SSX2IP, WEE1, ISCU, TPRKB, SRPRA, ACTG1, HNRNPF, SCRN3, RRP15, AAGAB, CCL20, G2E3, SLIRP, CXCL5, HOXC13, GRPEL2, CPSF4, GPM6A, RB1, LCMT2, TCP11, GPATCH8, TCERG1, NENF, AQP3,
PCOTH, IZUMO2, ERCC6L, SULT4A1, RNFT2, OMA1, SECISBP2L, RBM39, RAD52, CCDC122, MRPL44, CCNB2, ATP6V0B, ME2, RELT, PAXBP1, PPME1, PRR14, ARSK, NABP2, DELE1, TIMMDC1, RABL2B, HADHA, PPP1R13L,
CREBZF, DDX47, PEF1, INSIG1, THAP10, PSMD8, AP5Z1, RPAP3, MAVS, ZNF502, GPR19, FIGNL1, RIBC2, CLDN6, SF3A3, GEMIN6, ZNF780B, MLPH, CISH, TBC1D9B, GTF3C3, GPATCH3, BEX2, DGCR6L, MRPL38,
NAP1L1, SCAP, LARS2, CLNS1A, HSDL1, PSMG1, RHCG, TUSC2, KCNJ9, ADRA2B, PANX1, BRWD1, PIGP, TLL2, RPS9, ORMDL1, SKA1, TOMM7, S100A13, SUGT1P3, NDUFAB1, UTP25, FRMPD4, MIR3175, RFTN1,
ZNF526, ANAPC1, DENND6A, GPCPD1, GOLGA1, GLRA3, MLNR, RPL30, PPP3CB, YLPM1, IL12A, MLH1, ING4, ELOVL3, ZNF335, LIN7C, HIGD2A, RSPRY1, SEMA3A, SAMM50, H2AC7, CENPP, ZNF132, EHD1, ACTR6,
PPP6C, NT5DC3, ZNF285, DYNLT2B, AANAT, ZNF384, QRSL1, SYT14, VPS33A, KXD1, KIAA0586, TBC1D5, PCM1, WASHC2A, TRMT6, KDM5B, NDFIP1, CWF19L1, PHF5A, GOSR2, IQCH, ELP4, RNF146, PRORSD1P, GPN3,
ABCG2, PRKCG, UTP14A, ZNF749, EPDR1, SCIN, EIF2AK4, ZNF229, COQ10B, DNAJB2, CADPS2, WDR43, DIRC3, AMN1, COPS4, DYNC1I2, GSTM4, NOL8, TLE3, CSRP1, KCNA6, AGO3, EIF3K, LOH12CR2, KRT18,
CCN1, SLC27A4, CCDC7, CCDC60, SACM1L, TFAP4, AMOTL1, COL24A1, PPP1R3E, PRKDC, ZNF346, POLR3H, PRKCSH, SAP30, UPK1B, TBCA, ABHD10, ZNF875, ZNF789, EMC4, PHLDA3, EIF3G, CHD9, RRP1, IMMP1L,
KDELR2, YBX3, ZNF284, AMDHD2, IDH3G, NCCRP1, PIERCE2, FSIP1, NDST2, MBNL3, FAM43A, RIDA, BPNT1, SLC44A3, FEM1C, FABP7, ATF7IP2, HLCS, CENPA, KIFBP, SMG8, VTA1, SKIC3, U2AF1, KIAA0825,
ADAD2, UBE2T, HNRNPH2, ASB1, RLN2, NME9, RPL28, CLCN4, ANKRD26, POLR2B, UBA2, VPS4B, SPOCK1, LRRC40, SUMF2, GALNT11, ZNF473, CHRNA7, TRIM36, TMEM161A, HOXD1, EMB, COX16, CSNK1D, PEX26,
NOP2, TPK1, TTC3, IFT56, SLC37A3, RCN1, KY, PXK, TRMT13, TBC1D15, MTRR, GNL2, PDIA5, STRADA, HYKK, CAPSL, CCDC90B, REPIN1, KLHL18, DPH2, CENPK, PYCR2, TSEN34, P3H4, DNAH9,
RNPC3, HJURP, DTL, BAZ1A, GTPBP8, ACSF3, CCDC51, ATRIP, STOML1, CYP2J2, METTL2B, NDUFB6, ZCCHC8, STK3, TACO1, NUCB1, IRAG1-AS1, RABL3, ACAD9, MRPS35, OLA1, NQO1, RNF185, TUT7, DYNC2H1,
IFT70A, SSR3, MAPRE3, AKR1A1, ZNF846, FBXO30, CRIPT, GRHL2, DUSP18, CUTA, POU3F2, ENDOG, LATS2, RPSA, NDUFV2, CUL9, ACTL8, EXOSC4, H1-3, ATG14, SIX5, PLPBP, ZNF7, TBX6, JPH2,
AVPI1, WRAP73, ILF2, ATP6V0E1, DPP9, TMEM63C, GRM3, ZNF627, GNB1L, EXOSC6, IWS1, IP6K2, PMFBP1, DHX37, GGA1, THOC5, TTC12, DESI1, ADA, OVCA2, NDUFB5, DSE, SH3BGR, TSPAN4, FGF13,
ICE2, CCDC167, PRMT3, LSM4, PIN1, HSPA14, USP8, METAP1, ZNF184, PPIE, RPL19, CYP2U1, UBOX5, COG7, DAAM1, CDK7, H4C9, KRT18P55, RPL10A, SNAR-G2, CENPH, ZNF845, MIR1260B, SUPT4H1, SSR1,
RAB10, GMPPA, STIP1, CFAP58, RPLP0, LTBP2, POLR2C, ROGDI, CWC22, CHIC2, ENY2, RBM25, ACER2, GLT8D1, GEMIN8, ARGLU1, EIF5B, TDRD1, CDKL3, BLOC1S3, IKZF3, ORC5, EFS, CBFA2T2, SPIN3,
STK4, CST6, ERI1, BOP1, MIR367, RFXAP, MIR4710, FYRD1, CDKN2AIP, ADAM17, ATP6V1G1, SCAMP2, PACC1, HMGCL, PMPCB, KIF20B, ARRDC2, DGUOK, ZNF324B, STMN1, GABPB1, LTV1, UBA52, CDC40, RPS19BP1,
CCDC81, IFT172, ZBED5, LETMD1, RPS2, RNF8, ORAI1, SGF29, DRC3, FPGT, PLEKHA6, EFCAB7, TIPARP, HMGN2, KLHL4, CFAP36, SDC2, FBXL13, TTC33, SF3B3, ITPRIPL1, MT1A, RFC3, GIGYF2, CCDC102B,
EOMES, USP20, PCID2, SET, NSMCE1, RELL1, TRIM60, ARHGAP45, UBQLN1, ARFIP2, HAUS1, RPL24, ZNF767P, MIR320A, RWDD2B, AP2S1, VCAN, H2BC17, RBX1, SPEF2, SUPT3H, RANGRF, PIM3, ATPAF1, LRWD1,
NPPC, DNAAF11, ATP5MK, VPS18, SUCLG1, IDI1, GALT, CLEC16A, DPH7, TAPT1, BEX4, ADAR, MICU1, SIL1, ARF4, CACNA1B, AKIP1, JMY, MACROD1, BIVM, SS18, TMEM234, CCDC71, CALHM5, FAM171A2,
OGDH, RPS10-NUDT3, TTC27, ESS2, RRM2, RPL27, STK35, CPNE4, ZNF781, BCL6, JAM3, NRDC, KIZ, CPSF1, NSUN3, RNF7, CA12, FBXL21P, RNF141, CAPZA2, PRPSAP1, RPS28, DNAJC8, REL-DT, ZFR2,
HSPA12B, BLOC1S1, CEP68, MRPS33, MAP7D2, KRR1, MTCH2, RNF212, CCDC9, DPP3, DHCR24, BBS1, SNORA50C, CCDC25, CCDC80, SCO1, TMBIM6, RPS3A, CDKN3, CCDC117, NEK5, ZNF671, EIF4G2, DHX57, DCTN6,
ACCS, PES1, ZNF287, SEC22B, SNRNP48, SNORD27, TMEM179, PSMD4, METTL15, ZNF510, TTLL5, MRPS17, KIF9, DNAJC2, DIXDC1, EID2, MANSC1, IQCC, TSR2, XRCC3, PAFAH1B3, TSTD1, FADD, TUBGCP3, ESYT1,
OGT, NIP7, XYLB, FBXO10, SPPL2B, TUBD1, TEX9, FHAD1, RPE, RNF32, MCM3, POC1A, THAP6, TMPRSS13, APBB3, AFG2A, JAG1, PHYHIPL, SEM1, PGGT1B, PET117, PPP1R9A, CASP8AP2, H2BC8, CASC2,
NDUFA11, LHFPL1, NCAM1, POLE4, LCMT1, HNRNPUL2, DPCD, FKBP4, TMEM79, NCLN, CLTC, SYCE2, ASPH, RAB14, MRPL12, HLX, MTMR8, ATP6V1E1, FKBPL, THADA, GLRX3, FPGS, NDUFA8, RNF11, FAM13A,
KDM4A, ZNF26, AKT2, SPATA24, SLC7A11, PIGL, OGDHL, SAFB2, BAX, RPL4, DGKE, CDC25C, RBM26-AS1, ADPGK, RPA2, IRF3, SOX2, MDH1, GOLGA4, UQCC1, PHKG2, WDR75, KCTD20, SACK1G, MSRB2,
CALR3, LITATS1, TMEM167B, ZNF614, DNAJC11, TMEM116, PBLD, RANBP2, ZNF549, SLC5A6, RSPH1, CFAP46, DHX38, TMEM35B, METTL3, DRC9, RALYL, MCAT, RPL37, CDC73, ATP6V1F, CLTB, MRM3, MDP1, UBXN2A,
NUP210L, GCNT2, DYNC2I2, AP4E1, LINC00954, PAK4, RTKN, CALCRL, ADRA1A, IRF9, SPAG8, ARMCX3, SRSF11, ANKRA2, KLHL20, RPL13, INTS9, ZNF226, NOC2L, RFC4, YWHAZ, ZNF408, MSMO1, SRD5A3, LHX2,
RAB39B, SCNM1, PIM2, RRS1, UXT, ZNF317, ASAP1, UBA6, ZNF878, HVCN1, TRMT44, SNORD78, PEBP1, PTBP2, MANBA, ALDOA, GINS2, NME5, SERHL, KLF12, FAM234B, GEMIN2, ZSCAN2, RWDD1, KRABD3,
COIL, ZNF593, ZNF256, SCARNA13, MIR4453, RPUSD2, SLU7, UBE2V1, WSB1, SMC1B, BUD31, TDRD12, CFAP65, ATG16L1, SPATA4, NIPA1, SUSD3, S100A10, SYPL2, COMMD3-BMI1, DPPA4, ERICH6B, WDR53, AGTRAP, ZC2HC1A,
FASTKD5, GBA1, KIF14, HLF, PFDN5, OVOL2, MTHFD2L, EIF4E2, MRPL47, SEC23IP, MIR4519, SPATS1, B3GALT6, LGMN, VPS72, CCDC138, IVNS1ABP, NARS1, WDR89, GNPTG, THAP1, HSPA7, LDHC, SLF1, FEM1B,
GADD45GIP1, GINS1, WDR7, ZNF281, SPDYA, CERS6, NOAZFP, ACVR1B, MAPK1, C1QTNF2, CLCN7, DNAAF1, PRMT5, RBM22, ZNF264, SEMA3E, ENTPD3-AS1, SRBD1, TBC1D25, SCAMP3, H4C6, AMZ2, SCCPDH, EPN1, ITGAV,
ZSWIM1, CHRNB2, FGF9, BRD3OS, HLTF, MAPK8IP3, PARN, CGN, ADAMTSL1, CBLN4, CEP290, RPL35, MLXIPL, MAGOHB, COPS7B, IARS1, MRPS10, ACOT13, SNHG8, PEX6, SH3BGRL3, ASCL1, GUCY1A1, DNAJA2, SYT13,
GPSM2, PDK3, PDE12, MAPK15, LIPT1, CLXN, KIAA0408, SLC25A6, MORN2, NKAP, LUZP2, NDUFA12, MIR3917, FUT4, YIF1B, GEM, ZNF771, FUZ, COA5, TBC1D12, CUZD1, DNA2, CDIPT, MIR4754, KIF24,
RABEP1, NCBP2, DKKL1, SLC38A7, THOC2, EI24, FOXB1, ZNRF2, APIP, FPGT-TNNI3K, ALG13, ISL1, AURKAIP1, PSENEN, SPRY4, AHI1, DDX19A, EIF2A, NOL12, GTSE1, XBP1, GGACT, AARS1, PIWIL2, OAT,
PARP2, USP44, HOTAIRM1, PDCD10, FKBP7, HERC4, METTL2A, UBA6-DT, ZKSCAN1, GTF3A, TIA1, WT1-AS, RNF144B, PRDM10, TMEM186, HS3ST3B1, TMEM67, FBXL6, SYNJ2BP, UCHL5, TEKT3, KHDRBS2, SLC35B2, ZNF326, TBCB,
CLEC1A, SPEF1, TRIM23, MEF2A, EDC3, BRF2, SLC9A8, FLT3, CRLF3, GUSBP11, LSM11, MPV17, POC1B-GALNT4, EIF3M, UBXN8, TRUB1, PACRGL, TFB1M, CGGBP1, KIF7, SMIM11, MARVELD3, CNTNAP1, SEL1L2, TEAD1,
CASP2, MTF2, WASHC4, RPIA, ERLIN1, PUS1, LSM7, VCPKMT, OSBPL10, PCBD1, USP25, PLA2G12A, KIF12, TRAM1, ACSM3, ZNF625, TNFRSF10D, GPX8, ANP32B, PAK1IP1, CRISPLD1, LGALS8-AS1, NT5DC1, MRPL13, VPS41,
CLCN5, NEMP1, XKR8, VKORC1L1, TMED10, MBD2, GUF1, ERCC6, CYTL1, NUP98, ALG5, HLA-E, POGLUT1, TUSC3, TIMM8A, EDA2R, PDCD7, POP7, ARFIP1, RAB11A, GGA2, POLR1F, JPH1, MPHOSPH10, TTI1,
ZNF195, GHDC, TGS1, ZNF268, MIR423, POLG2, NPY4R, AASDH, NCAPG, AP3M1, BATF2, PANK1, ZNF883, SUB1, NBEAL1, PTRH2, SNX17, METTL14, PIR, FBXL18, TRA2A, FAM120C, CCDC134, ZNF837, ERN1,
CRISP2, ANKRD13C-DT, NKAPP1, GSTA4, COMMD3, NET1, FBXO47, NKX3-2, PDZK1, MORN5, INTU, SULF1, DMAP1, BLOC1S6, APEX1, SCFD1, LIN9, AFMID, LNX1, ADGRL2, KRI1, PKN3, ZNF107, EBNA1BP2, ATRN,
ZNF343, DKC1, CLTA, NIFK, RGMB, KCND3, RFC5, SHPRH, KLC4, RPS8, CAB39L, FAN1, MED25, ITPR1, ATG10, CCNJ, PIH1D1, PRDM1, PPP2R3C, ANO5, ANGEL1, MNAT1, CCAR2, TAF4B, MRPL46,
ETNK1, HMOX1, HCFC2, SLC9B1, NUP133, PRR16, AHCYL1, BCOR, CYB5B, CCDC39, RPL21, SLC35D1, BBS12, ZNF292, ZNF684, NTMT2, CRIP3, NUDT17, HSPA2, SSR2, TEKTL1, SRRM3, PDK4, SNHG10, NISCH,
IFNAR1, ZFYVE26, SLC25A36, POLR2G, CRB3, IGHMBP2, H4C4, MCOLN1, CEP162, DNAJC7, MCEE, EYA4, KDM5A, ZEB2, PRCD, ARL8B, FBXO4, PON2, PDZRN4, TRAPPC11, RANBP6, TFPT, TBL2, PNPLA6, RPL39,
TADA1, MIR22, PPP2R1A, BICDL1, SLC12A4, RFX5, COPS3, SH3BGRL2, PCCA, YIPF4, DDX46, SLC7A6OS, TOMM34, COQ10A, COMMD2, NDC1, CKAP4, GEMIN8P4, SLC25A44, TRMT1L, IL6R, FAM168B, PCDH7, ZNF552, TMEM179B,
AARSD1, SEC63, DPY19L4, ZNF600, ZKSCAN7, IBA57, LIMA1, ATP1A1, TRIB1
